microRNA set: GO0005801 cis golgi network
Species: Rattus norvegicus
Database: miEAA, miRWalk GO mature

microRNAs (3):
- rno-miR-133a-3p
- rno-miR-133b-3p
- rno-miR-30c-5p
